Organism: Homo sapiens
Source: Orphanet rare diseases and associated genes

Associated genes (1):
- KRT10 (keratin 10): disease-causing germline mutation(s), PMID:21271994 PMID:23957016

Disease: Autosomal recessive epidermolytic ichthyosis
A rare, inherited, non-syndromic ichthyosis characterized by congenital, generalized erythroderma with cutaneous blistering and erosions, resembling collodion presentation at birth, replaced by progressive hyperkeratosis later in life without palmoplantar involvement. The ultrastructural pathology consists of sparse keratin filaments and keratin clumps that show a nearly homogeneous, amorphous structure.
Identifier: ORPHA:512103
Parent terms: is a Keratinopathic ichthyosis
